Organism: Homo sapiens
Source: Harmonizome dataset DISEASES Text-mining Gene-Disease Association Evidence Scores 2025
Set type: disease
Association: gene-disease associations from automated text-mining of biomedical literature
Measurement: association by text-mining

Genes (140):
TBX22 IRF6 LGR5 MSX1 LGR6 COL7A1 LGR4 PAX9 DCAF12L2 OFD1 ZNF157 CPXCR1 TBX1 LONRF3 RNFT1 FERMT1 RSPO1 VAX1 BARX1 TBX3 DHX40 RSPO2 RSPO4 MID1 RSPO3
KLHL4 KRT14 GRHL3 TTC28 BMP4 WLS AXIN2 PAX3 PITPNB COL17A1 WNT5A TBC1D32 RYK PLEC TBX5 ALX4 TP63 DCLK2 SHH NECTIN1 WNT10A TBX10 TBX19 SMIM23 TGFB3
SOX9 CRISPLD2 TUBD1 ITM2A NHLH1 APPBP2 FGF8 MYH13 DLX5 LAMA3 KIF22 WNT3A FGFR1 BMPR1A PJA1 SOSTDC1 MYO1H PAX7 C2CD3 TBX2 PKP1 PBX2 LAMB3 SATB2 PITX2
USP32 ZBTB40 FGFR2 PTRH2 TCOF1 DLX6 ZNF236 SUMO1 NDP TMEM31 PHF8 ZNRF3 WNT9B OXT WNT3 CSGALNACT1 MAGEA9B EVC2 WNT11 EVC LPAR4 MAGEA9 TSHZ1 FZD5 ADAMTS20
SEBOX LRP6 PORCN PLCL1 UTP25 KRT5 SULT6B1 CSRNP2 ARHGAP29 FRZB TMEM26 LAMA4 FAM149A WNT1 C9orf152 MAFB DUSP21 MYH8 RNF43 FOXE1 MAMLD1 P3H1 GLI3 DVL1 ITGA6
MSX2 PTCH1 FGF10 CTNNB1 URAD MOSMO COL2A1 WNT9A SLC37A4 AVPI1 MEIS2 KIF3A WNT10B FOXF2 LEF1

Gene list: Ankyloglossia
Short or anteriorly attached lingual frenulum, associated with limited mobility of the tongue. (Human Phenotype Ontology, HP_0010296)
